Organism: Homo sapiens
Source: DSigDB
Evidence: approved drug, PubChem bioassay activity

Targets (1):
- PTGFR (prostaglandin F receptor)

Compound: Tafluprost
